The fatty acid cycling model
Rattus norvegicus, Reactome, Enrichment Map gene sets

Identifier: 10184561
Note: members projected from human orthologs

Genes (5):
- Slc25a14 (solute carrier family 25 member 14)
- Slc25a27 (solute carrier family 25, member 27)
- Ucp1 (uncoupling protein 1)
- Ucp2 (uncoupling protein 2)
- Ucp3 (uncoupling protein 3)
